Set: kimura disease
Species: Homo sapiens
Database: Harmonizome dataset DISEASES Text-mining Gene-Disease Association Evidence Scores
Set type: disease
Association: gene-disease associations from automated text-mining of biomedical literature
Measurement: association by text-mining

Genes (31):
IL5, PRG2, RNASE3, SERPINB6, LATS1, CRNN, SERPINB8, PLA2R1, CCL26, F8, IGLL5, STAB2, MEGF6, HBA1, HBA2, CLEC2A, FCER2, IL4, CD79A, CD4, CSF2, CD34, SH2D1A, CALD1, IL2RA,
ITGAM, CCL17, CCR3, C5AR1, PPBP, CD69
